NDUFA6-DT
Homo sapiens, Enrichr library lncHUB lncRNA Co-Expression

Set type: genes whose expression correlates most with the named gene across public RNA-seq samples
Resource: https://amp.pharm.mssm.edu/lnchub/

Genes (100):
- ABAT (4-aminobutyrate aminotransferase)
- ABCG5 (ATP binding cassette subfamily G member 5)
- ACBD4 (acyl-CoA binding domain containing 4)
- ADAM22 (ADAM metallopeptidase domain 22)
- ADAMTS13 (ADAM metallopeptidase with thrombospondin type 1 motif 13)
- ADGRB3 (adhesion G protein-coupled receptor B3)
- ADHFE1 (alcohol dehydrogenase iron containing 1)
- AGXT (alanine--glyoxylate aminotransferase)
- ALDH5A1 (aldehyde dehydrogenase 5 family member A1)
- ANKRD24 (ankyrin repeat domain 24)
- APBB1 (amyloid beta precursor protein binding family B member 1)
- APC2 (APC regulator of Wnt signaling pathway 2)
- ATP2B2 (ATPase plasma membrane Ca2+ transporting 2)
- ATP6V0E2 (ATPase H+ transporting V0 subunit e2)
- ATP6V1G2 (ATPase H+ transporting V1 subunit G2)
- B3GAT1 (beta-1,3-glucuronyltransferase 1)
- C2orf72 (chromosome 2 open reading frame 72)
- CADM2 (cell adhesion molecule 2)
- CBS (cystathionine beta-synthase)
- CDH10 (cadherin 10)
- CDIP1 (cell death inducing p53 target 1)
- CDO1 (cysteine dioxygenase type 1)
- CHRNA4 (cholinergic receptor nicotinic alpha 4 subunit)
- CLCN6 (Cl-/H+ antiporter 6)
- CRY2 (cryptochrome circadian regulator 2)
- ELFN2 (extracellular leucine rich repeat and fibronectin type III domain containing 2)
- ETNPPL (ethanolamine-phosphate phospho-lyase)
- F2 (coagulation factor II, thrombin)
- F7 (coagulation factor VII)
- FBXO44 (F-box protein 44)
- FETUB (fetuin B)
- GALT (galactose-1-phosphate uridylyltransferase)
- GAMT (guanidinoacetate N-methyltransferase)
- GCDH (glutaryl-CoA dehydrogenase)
- GNAO1 (G protein subunit alpha o1)
- GPM6A (glycoprotein M6A)
- GRIA3 (glutamate ionotropic receptor AMPA type subunit 3)
- GRIK4 (glutamate ionotropic receptor kainate type subunit 4)
- HAGH (hydroxyacylglutathione hydrolase)
- HCN3 (hyperpolarization activated cyclic nucleotide gated potassium channel 3)
- IGIP (IgA inducing protein)
- ITIH1 (inter-alpha-trypsin inhibitor heavy chain 1)
- KLF15 (KLF transcription factor 15)
- KYAT1 (kynurenine aminotransferase 1)
- LCAT (lecithin-cholesterol acyltransferase)
- LOC102724560 (cystathionine beta-synthase like)
- MAP2 (microtubule associated protein 2)
- MASP1 (MBL associated serine protease 1)
- MLXIPL (MLX interacting protein like)
- MPDZ (multiple PDZ domain crumbs cell polarity complex component)
- MST1 (macrophage stimulating 1)
- MTSS2 (MTSS I-BAR domain containing 2)
- NADK2 (NAD kinase 2, mitochondrial)
- NAP1L3 (nucleosome assembly protein 1 like 3)
- NCAM1 (neural cell adhesion molecule 1)
- NDRG2 (NDRG family member 2)
- NEU4 (neuraminidase 4)
- NICN1 (nicolin 1, tubulin polyglutamylase complex subunit)
- NKIRAS1 (NFKB inhibitor interacting Ras like 1)
- NR1I3 (nuclear receptor subfamily 1 group I member 3)
- NRXN1 (neurexin 1)
- NRXN2 (neurexin 2)
- PDXP (pyridoxal phosphatase)
- PDZD4 (PDZ domain containing 4)
- PHLPP1 (PH domain and leucine rich repeat protein phosphatase 1)
- PHYHIPL (phytanoyl-CoA 2-hydroxylase interacting protein like)
- PID1 (phosphotyrosine interaction domain containing 1)
- PIPOX (pipecolic acid and sarcosine oxidase)
- POMT1 (protein O-mannosyltransferase 1)
- POU6F1 (POU class 6 homeobox 1)
- PPP6R2 (protein phosphatase 6 regulatory subunit 2)
- PWWP3A (PWWP domain containing 3A, DNA repair factor)
- SARDH (sarcosine dehydrogenase)
- SAT2 (spermidine/spermine N1-acetyltransferase family member 2)
- SELENOO (selenoprotein O)
- SEPTIN3 (septin 3)
- SERP2 (stress associated endoplasmic reticulum protein family member 2)
- SERPIND1 (serpin family D member 1)
- SFXN5 (sideroflexin 5)
- SHC2 (SHC adaptor protein 2)
- SHISA7 (shisa family member 7)
- SIRT3 (sirtuin 3)
- SLC22A25 (solute carrier family 22 member 25)
- SLC25A18 (solute carrier family 25 member 18)
- SLC25A42 (solute carrier family 25 member 42)
- SLC38A3 (solute carrier family 38 member 3)
- SLC6A1 (solute carrier family 6 member 1)
- SMIM45 (small integral membrane protein 45)
- SMOC1 (SPARC related modular calcium binding 1)
- SPRN (shadow of prion protein)
- TAB1 (TGF-beta activated kinase 1 (MAP3K7) binding protein 1)
- TEF (TEF transcription factor, PAR bZIP family member)
- TFR2 (transferrin receptor 2)
- TMEM175 (transmembrane protein 175)
- TMPRSS6 (transmembrane serine protease 6)
- TPPP2 (tubulin polymerization promoting protein family member 2)
- TTBK1 (tau tubulin kinase 1)
- UPB1 (beta-ureidopropionase 1)
- USP30 (ubiquitin specific peptidase 30)
- ZDHHC22 (zDHHC palmitoyltransferase 22)
